Organism: Macaca mulatta
Source: Gene Ontology annotations
Aspect: cellular component
Evidence codes: IBA biological aspect of ancestor; IDA direct assay; IEA electronic annotation

Genes annotated directly (4):
- STX1B (syntaxin 1B): is active in, IBA; IEA
- GABBR1 (gamma-aminobutyric acid type B receptor subunit 1): is active in, IDA (part of glutamatergic synapse; part of globus pallidus) PMID:15749345
- KCTD8 (potassium channel tetramerization domain containing 8): is active in, IBA; IEA
- CHRM2 (cholinergic receptor muscarinic 2): is active in, IDA (part of glutamatergic synapse; part of cerebral cortex) PMID:8389473

Genes annotated directly: is active in, IBA (12):
A0A5F7ZQN8, KCTD12, KCTD16, LRFN3, NRXN1, NRXN2, NRXN3, NTM, OTOF, STX11, STX19, STX2

Genes annotated directly: is active in, IEA (12):
CACNA1A, CACNA1D, CACNA2D1, CACNA2D3, CPLX3, FZD3, HCN1, ITGA3, LPAR2, NECTIN1, NTNG1, NTNG2

GO term: presynaptic active zone membrane
The membrane portion of the presynaptic active zone; it is the site where docking and fusion of synaptic vesicles occurs for the release of neurotransmitters.
Identifier: GO:0048787
Synonyms: active zone plasma membrane; active zone pre-synaptic plasma membrane; active zone presynaptic plasma membrane; pre-synaptic active zone membrane
Parent terms: is a synaptic membrane; part of presynaptic membrane; part of presynaptic active zone
